Organism: Mus musculus
Source: MSigDB 2026.2.Mm, Mammalian Phenotype Ontology

Members (70):
Card11, Cd72, Arhgdib, Nfkb2, Dok3, Tnip1, Tnfrsf21, Mfng, Magt1, Birc3, Ptpn22, Cd81, Nfkbia, Ncoa3, Gabpb2, Tyrobp, Spta1, Pirb, Myc, Pik3cd, Btla, Elf4, Bub1b, Dtx1, Nfkb1,
Tnfrsf13b, Plcl2, Pkn1, Nr4a1, Cd300c2, Otud7b, Il2, Pdcd1, Unc93b1, Syk, Niban3, Pou2af1, Rarres1, Igha, S1pr2, Pawr, Cd209d, Cmah, Fasl, Lyn, Pparg, Mark2, Prkcd, Gpr132, Plcg2,
Bank1, Slpi, Rhog, Gapt, Cd22, Sfn, Tank, Chrnb2, Samsn1, Bcl3, Clec4a2, St6galnac2, Parp14, Mag, Rassf5, Dok1, Lgals9, Ighm, Ikzf3, Wipf1

Set: MP_INCREASED_B_CELL_PROLIFERATION
greater than normal expansion rate of the B cell population by cell division in response to stimuli
Exact source: MP:0005154
